Pathway: Laminin interactions
Species: Rattus norvegicus
Database: Reactome, Enrichment Map gene sets
Identifier: 10185199
Note: members projected from human orthologs

Genes (8):
- Itga3 (integrin subunit alpha 3)
- Itga6 (integrin subunit alpha 6)
- Itga7 (integrin subunit alpha 7)
- Itgb1 (integrin subunit beta 1)
- Itgb4 (integrin subunit beta 4)
- Lama4 (laminin subunit alpha 4)
- Megf6 (multiple EGF-like-domains 6)
- Nid2 (nidogen 2)
